Organism: Gallus gallus
Source: Gene Ontology annotations
Aspect: molecular function
Evidence codes: IEA electronic annotation

Genes annotated directly (2):
- PUS1 (pseudouridylate synthase 1): enables, IEA
- SRA1: enables, IEA

GO term: steroid receptor RNA activator RNA binding
Binding to a steroid receptor RNA activator RNA (SRA). SRA enhances steroid hormone receptor transcriptional activity as an RNA transcript by an indirect mechanism that does not involve SRA-steroid receptor binding.
Identifier: GO:0002153
Synonyms: SRA binding
Parent terms: is a single-stranded RNA binding
